Organism: Rattus norvegicus
Source: Rat Genome Database disease ontology annotations
Evidence codes: ISO sequence orthology

Genes annotated directly (1):
- Zfp407 (zinc finger protein 407): ISO from OMIM; ISO from ClinVar PMID:25741868

Disease: SHORT STATURE, IMPAIRED INTELLECTUAL DEVELOPMENT, MICROCEPHALY, HYPOTONIA, AND OCULAR ANOMALIES
This disease is characterized by short stature, impaired intellectual development, microcephaly, hypotonia, and ocular anomalies.
Identifier: DOID:9003499
Synonyms: SIMHA; SIMHA SYNDROME; ZNF407-RELATED CONDITION
Parent terms: is a intellectual disability; is a microcephaly; is a Muscle Hypotonia; is a Growth Disorders; is a Eye Abnormalities
